neuron projection terminus
Caenorhabditis elegans, Gene Ontology annotations

The specialized, terminal region of a neuron projection such as an axon or a dendrite.

Identifier: GO:0044306
Synonyms: neuron projection terminal; neuron terminal specialization
Parent terms: is a cellular anatomical structure; part of neuron projection
Child terms with annotated genes: axon terminus (12)
Aspect: cellular component
Evidence codes: IBA biological aspect of ancestor; IDA direct assay; IEA electronic annotation

Genes annotated directly (5):
- unc-47 (Vesicular GABA transporter): is active in, IBA
- gcy-23 (Receptor-type guanylate cyclase gcy-23): located in, IDA (part of AFD) PMID:16415369; IEA
- srtx-1 (G-protein coupled receptors family 1 profile domain-containing protein): located in, IDA (part of AFD; part of AWC) PMID:15620651
- gcy-8 (Receptor-type guanylate cyclase gcy-8): located in, IDA (part of AFD) PMID:16415369
- gcy-18 (Receptor-type guanylate cyclase gcy-18): located in, IDA (part of AFD) PMID:16415369; IEA

Further genes annotated to more specific terms (12):
apd-3, cat-1, cpx-1, dnj-14, egl-36, hen-1, shw-1, shw-3, T14E8.2, unc-13, unc-16, unc-17
